microRNA set: GO0003180 aortic valve morphogenesis
Species: Homo sapiens
Database: miEAA, miRWalk GO mature

microRNAs (21):
- hsa-miR-24-3p
- hsa-miR-218-5p
- hsa-miR-23b-3p
- hsa-miR-132-3p
- hsa-miR-10b-5p
- hsa-miR-124-3p
- hsa-miR-30a-5p
- hsa-miR-27b-3p
- hsa-miR-449a
- hsa-miR-1-3p
- hsa-miR-326
- hsa-miR-214-3p
- hsa-miR-9-5p
- hsa-miR-144-3p
- hsa-miR-181a-5p
- hsa-miR-34b-3p
- hsa-miR-34a-5p
- hsa-miR-129-5p
- hsa-miR-92a-3p
- hsa-miR-34c-5p
- hsa-miR-335-5p
